Organism: Mus musculus
Source: miEAA, TransmiR Transcription factors precursor

microRNAs (214):
mmu-mir-101c, mmu-mir-106b, mmu-mir-12180, mmu-mir-12181, mmu-mir-12182, mmu-mir-12185, mmu-mir-12189, mmu-mir-12191, mmu-mir-12196, mmu-mir-12197, mmu-mir-12198, mmu-mir-12201, mmu-mir-1249, mmu-mir-126a, mmu-mir-128-1, mmu-mir-130a, mmu-mir-133b, mmu-mir-139, mmu-mir-148a, mmu-mir-148b, mmu-mir-151, mmu-mir-15a, mmu-mir-15b, mmu-mir-16-1, mmu-mir-16-2,
mmu-mir-17, mmu-mir-1839, mmu-mir-185, mmu-mir-1893, mmu-mir-1894, mmu-mir-18a, mmu-mir-1900, mmu-mir-1932, mmu-mir-1938, mmu-mir-1941, mmu-mir-1950, mmu-mir-1951, mmu-mir-1958, mmu-mir-1960, mmu-mir-1964, mmu-mir-1970b, mmu-mir-1981, mmu-mir-1982, mmu-mir-199a-1, mmu-mir-199a-2, mmu-mir-19a, mmu-mir-19b-1, mmu-mir-206, mmu-mir-20a, mmu-mir-210,
mmu-mir-2137, mmu-mir-2139, mmu-mir-214, mmu-mir-22, mmu-mir-25, mmu-mir-26a-2, mmu-mir-26b, mmu-mir-29b-2, mmu-mir-29c, mmu-mir-301a, mmu-mir-3064, mmu-mir-3068, mmu-mir-3075, mmu-mir-3091, mmu-mir-3098, mmu-mir-30a, mmu-mir-30c-1, mmu-mir-30e, mmu-mir-31, mmu-mir-3101, mmu-mir-3112, mmu-mir-33, mmu-mir-331, mmu-mir-339, mmu-mir-345,
mmu-mir-3473e, mmu-mir-350, mmu-mir-3569, mmu-mir-3572, mmu-mir-3620, mmu-mir-378c, mmu-mir-423, mmu-mir-455, mmu-mir-483, mmu-mir-496b, mmu-mir-505, mmu-mir-5100, mmu-mir-5101, mmu-mir-5104b, mmu-mir-5112, mmu-mir-5113, mmu-mir-5116, mmu-mir-5123, mmu-mir-5124a, mmu-mir-5133, mmu-mir-5134, mmu-mir-5135, mmu-mir-546, mmu-mir-5619, mmu-mir-5620,
mmu-mir-5622, mmu-mir-6236, mmu-mir-6345, mmu-mir-6349, mmu-mir-6352, mmu-mir-6359, mmu-mir-6366, mmu-mir-6392, mmu-mir-6397, mmu-mir-6399, mmu-mir-6400, mmu-mir-6406, mmu-mir-6407, mmu-mir-6409, mmu-mir-6415, mmu-mir-6416, mmu-mir-6417, mmu-mir-664, mmu-mir-671, mmu-mir-677, mmu-mir-686, mmu-mir-6902, mmu-mir-6904, mmu-mir-6908, mmu-mir-6910,
mmu-mir-6911, mmu-mir-6913, mmu-mir-6916, mmu-mir-6917, mmu-mir-6924, mmu-mir-693, mmu-mir-6930, mmu-mir-6932, mmu-mir-6937, mmu-mir-6940, mmu-mir-6946, mmu-mir-6948, mmu-mir-695, mmu-mir-6950, mmu-mir-6951, mmu-mir-6954, mmu-mir-6955, mmu-mir-6960, mmu-mir-6965, mmu-mir-6966, mmu-mir-6969, mmu-mir-6972, mmu-mir-6976, mmu-mir-6977, mmu-mir-698,
mmu-mir-6987, mmu-mir-6988, mmu-mir-6992, mmu-mir-6996, mmu-mir-6997, mmu-mir-6998, mmu-mir-7000, mmu-mir-7001, mmu-mir-7004, mmu-mir-7008, mmu-mir-7019, mmu-mir-702, mmu-mir-7025, mmu-mir-7035, mmu-mir-7038, mmu-mir-7040, mmu-mir-7042, mmu-mir-7043, mmu-mir-7051, mmu-mir-7054, mmu-mir-7057, mmu-mir-706, mmu-mir-7061, mmu-mir-7068, mmu-mir-707,
mmu-mir-7071, mmu-mir-7073, mmu-mir-7074, mmu-mir-7082, mmu-mir-7085, mmu-mir-7089, mmu-mir-709, mmu-mir-7115, mmu-mir-7212, mmu-mir-7224, mmu-mir-7225, mmu-mir-7227, mmu-mir-7236, mmu-mir-7237, mmu-mir-761, mmu-mir-7646, mmu-mir-7653, mmu-mir-7654, mmu-mir-7658, mmu-mir-7659, mmu-mir-7661, mmu-mir-7664, mmu-mir-7665, mmu-mir-7668, mmu-mir-7671,
mmu-mir-7674, mmu-mir-7676-2, mmu-mir-7678, mmu-mir-7679, mmu-mir-7682, mmu-mir-7687, mmu-mir-802, mmu-mir-8102, mmu-mir-8112, mmu-mir-872, mmu-mir-877, mmu-mir-92a-1, mmu-mir-92b, mmu-mir-93

microRNA set: Tead4
